Organism: Aspergillus nidulans FGSC A4
Source: Gene Ontology annotations
Aspect: biological process
Evidence codes: IEA electronic annotation

Genes annotated directly (2):
- ANIA_06286 (uncharacterized protein): involved in, IEA
- cwh41 (mannosyl-oligosaccharide glucosidase): involved in, IEA

Further genes annotated to more specific terms (19):
- ams1 (alpha-mannosidase)
- ANIA_02059 (protein velC)
- ANIA_02463 (protein lacF)
- ANIA_03201 (protein lacD)
- ANIA_04843 (oligo-1,6-glucosidase agdG)
- ANIA_05012 (uncharacterized protein)
- ANIA_08639 (trehalose-6-phosphate synthase)
- ANIA_08953 (protein agdB)
- ANIA_10420 (glycoside hydrolase family 13 protein)
- ANIA_10533 (putative alpha,alpha-trehalose phosphate synthase subunit TPS3)
- ganB
- orlA (putative alpha,alpha-trehalose-phosphate synthase subunit Tps2)
- tpsA
- treA (acid trehalase treA)
- treB
- ugp1 (UTP glucose-1-phosphate uridylyltransferase)
- veA (sexual development activator VeA)
- velB (protein velB)
- vosA (protein vosA)

GO term: oligosaccharide metabolic process
The chemical reactions and pathways involving oligosaccharides, molecules with between two and (about) 20 monosaccharide residues connected by glycosidic linkages.
Identifier: GO:0009311
Synonyms: oligosaccharide metabolism
Parent terms: is a carbohydrate metabolic process
Child terms with annotated genes: disaccharide metabolic process (18); oligosaccharide biosynthetic process (9); oligosaccharide catabolic process (9)
